Organism: Mus musculus (genes given as human orthologs)
Source: Harmonizome dataset ENCODE Transcription Factor Binding Site Profiles (part 3 of 4)
Set type: transcription factor binding site profile
Association: gene-transcription factor binding site profile associations by binding of transcription factor near transcription start site of gene in cell line
Measurement: transcription factor DNA-binding by ChIP-seq

Genes, continued:
MTX1, MTX2, MTX3, MUC1, MUL1, MUM1, MUS81, MUTYH, MVB12A, MVB12B, MVD, MVK, MVP, MX2, MXD1, MXD3, MXD4, MXI1, MYADM, MYADML2, MYB, MYBBP1A, MYBL1, MYBL2, MYBPH,
MYC, MYCBP, MYCBP2, MYCBPAP, MYCL, MYD88, MYDGF, MYG1, MYH9, MYL12A, MYL12B, MYL4, MYL6, MYL6B, MYNN, MYO19, MYO1E, MYO1F, MYO1G, MYO1H, MYO5A, MYO9A, MYO9B, MYOF, MYSM1,
MYZAP, MZB1, MZF1, MZT1, MZT2A, N4BP1, N4BP2, N4BP2L1, N4BP2L2, N4BP3, NAA10, NAA15, NAA16, NAA20, NAA25, NAA30, NAA35, NAA38, NAA40, NAA50, NAA60, NAA80, NAAA, NAB1, NAB2,
NABP1, NABP2, NACA, NACC1, NACC2, NADK, NADK2, NADSYN1, NAE1, NAF1, NAGA, NAGK, NAGLU, NAGPA, NAIP, NAMPT, NANOS1, NANP, NANS, NAP1L1, NAP1L2, NAP1L4, NAPA, NAPEPLD, NAPG,
NAPSA, NARS1, NARS2, NASP, NAT10, NAT2, NAT8, NAT9, NATD1, NAXD, NAXE, NBAS, NBEAL1, NBEAL2, NBN, NBR1, NCALD, NCAPD2, NCAPD3, NCAPG, NCAPG2, NCAPH, NCAPH2, NCBP1, NCBP2,
NCBP3, NCDN, NCEH1, NCF1, NCF2, NCF4, NCK1, NCK2, NCKAP1, NCKAP5L, NCKIPSD, NCLN, NCOA1, NCOA2, NCOA3, NCOA4, NCOA5, NCOA7, NCOR2, NCSTN, NDC1, NDC80, NDE1, NDEL1, NDFIP1,
NDOR1, NDRG1, NDRG3, NDST2, NDUFA1, NDUFA10, NDUFA11, NDUFA12, NDUFA13, NDUFA2, NDUFA3, NDUFA5, NDUFA6, NDUFA7, NDUFA8, NDUFA9, NDUFAB1, NDUFAF1, NDUFAF2, NDUFAF3, NDUFAF4, NDUFAF5, NDUFAF6, NDUFAF7, NDUFAF8,
NDUFB10, NDUFB11, NDUFB2, NDUFB3, NDUFB5, NDUFB6, NDUFB7, NDUFB8, NDUFB9, NDUFC1, NDUFC2, NDUFS1, NDUFS2, NDUFS3, NDUFS4, NDUFS5, NDUFS6, NDUFS7, NDUFS8, NDUFV1, NDUFV2, NDUFV3, NEAT1, NECAP1, NECAP2,
NECTIN1, NECTIN2, NEDD1, NEDD4, NEDD4L, NEDD8, NEDD9, NEIL2, NEIL3, NEK1, NEK11, NEK2, NEK3, NEK4, NEK6, NEK7, NEK8, NEK9, NELFA, NELFB, NELFCD, NELFE, NEMF, NEMP1, NEMP2,
NENF, NET1, NEU1, NEURL1B, NEURL2, NEURL4, NF1, NF2, NFAT5, NFATC2, NFATC2IP, NFATC3, NFE2L1, NFE2L2, NFIC, NFIL3, NFKB1, NFKB2, NFKBIB, NFKBID, NFKBIE, NFKBIL1, NFKBIZ, NFRKB, NFS1,
NFU1, NFX1, NFXL1, NFYA, NFYB, NGDN, NGLY1, NGRN, NHEJ1, NHERF1, NHERF2, NHLRC2, NHLRC3, NHP2, NIBAN1, NIBAN2, NIBAN3, NICN1, NIFK, NIN, NINJ1, NINL, NIP7, NIPA2, NIPAL1,
NIPAL3, NIPBL, NIPSNAP2, NIPSNAP3B, NISCH, NIT1, NIT2, NKAIN1, NKAP, NKAPD1, NKAPL, NKD1, NKIRAS1, NKIRAS2, NKRF, NKTR, NLE1, NLN, NLRC4, NLRP6, NLRX1, NMD3, NME1, NME2, NME3,
NME5, NME6, NME7, NMI, NMNAT1, NMNAT3, NMRAL1, NMRK1, NMT1, NMT2, NOA1, NOAZFP, NOB1, NOC3L, NOC4L, NOCT, NOD2, NOL10, NOL11, NOL12, NOL4L, NOL6, NOL7, NOL8, NOL9,
NOLC1, NOM1, NOMO1, NONO, NOP10, NOP14, NOP16, NOP2, NOP53, NOP56, NOP58, NOP9, NOPCHAP1, NOSIP, NOSTRIN, NOTCH1, NOTCH2, NOXA1, NOXO1, NPAT, NPC1, NPC2, NPDC1, NPEPL1, NPEPPS,
NPHP1, NPHP3, NPHP4, NPLOC4, NPM3, NPNT, NPPB, NPRL2, NPRL3, NPTN, NQO1, NQO2, NR1D1, NR1D2, NR1H2, NR2C1, NR2C2, NR2C2AP, NR2F6, NR3C1, NR3C2, NR4A2, NR6A1, NRARP, NRAS,
NRBF2, NRBP1, NRCAM, NRDC, NRDE2, NREP, NRF1, NRM, NRP1, NRP2, NRROS, NRTN, NSA2, NSDHL, NSF, NSFL1C, NSL1, NSMAF, NSMCE1, NSMCE2, NSMCE3, NSMCE4A, NSMF, NSRP1, NSUN2,
NSUN3, NSUN4, NSUN5, NSUN6, NT5C, NT5C3A, NT5C3B, NT5DC1, NT5DC3, NT5E, NT5M, NTAN1, NTAQ1, NTHL1, NTMT1, NTN1, NTNG2, NTPCR, NUAK1, NUB1, NUBP1, NUBP2, NUBPL, NUCB1, NUCKS1,
NUCLEOLIN, NUDC, NUDCD1, NUDCD2, NUDCD3, NUDT1, NUDT14, NUDT16, NUDT16L1, NUDT18, NUDT19, NUDT2, NUDT21, NUDT22, NUDT3, NUDT4, NUDT5, NUDT6, NUDT8, NUDT9, NUF2, NUFIP1, NUFIP2, NUMA1, NUMB,
NUMBL, NUP107, NUP133, NUP153, NUP155, NUP188, NUP205, NUP210, NUP214, NUP35, NUP37, NUP42, NUP43, NUP50, NUP54, NUP58, NUP62, NUP62CL, NUP85, NUP88, NUP93, NUP98, NUPR2, NUS1, NUSAP1,
NUTF2, NVL, NXF1, NXN, NXPE3, NXPH3, NXT1, NXT2, NYAP1, OARD1, OAT, OAZ1, OAZ2, OBI1, OCEL1, OCIAD1, OCLN, ODAD3, ODAD4, ODC1, ODF2, ODF2L, ODR4, OFD1, OGA,
OGDH, OGDHL, OGFOD1, OGFOD2, OGFR, OGG1, OGT, OIP5, OLA1, OLFML2A, OLFML3, OPA1, OPA3, OPN3, OPTN, OR6P1, ORAI1, ORAI2, ORAI3, ORC1, ORC2, ORC3, ORC4, ORC5, ORC6,
ORMDL1, ORMDL2, ORMDL3, OS9, OSBP, OSBPL11, OSBPL1A, OSBPL2, OSBPL3, OSBPL6, OSBPL7, OSBPL8, OSBPL9, OSCAR, OSCP1, OSER1, OSGEP, OSGEPL1, OSGIN2, OSM, OST4, OSTC, OSTF1, OSTM1, OTUB1,
OTUD1, OTUD3, OTUD4, OTUD5, OTUD6B, OTUD7B, OTULIN, OTULINL, OVCA2, OXA1L, OXCT1, OXLD1, OXNAD1, OXSM, OXSR1, P2RX1, P2RX3, P2RX4, P2RY12, P2RY13, P2RY2, P3H1, P4HA1, P4HB, P4HTM,
PA2G4, PABIR1, PABIR2, PABPC1, PABPC4, PABPN1, PACC1, PACRG, PACRGL, PACS1, PACS2, PACSIN1, PACSIN2, PACSIN3, PAF1, PAFAH1B1, PAFAH1B2, PAFAH1B3, PAFAH2, PAGR1, PAICS, PAIP2, PAIP2B, PAK1IP1, PAK2,
PAK4, PAK6, PALB2, PALD1, PALS1, PALS2, PAM16, PAMR1, PAN2, PAN3, PANK1, PANK2, PANK3, PANK4, PANX1, PAOX, PAPOLA, PAPOLG, PAPSS1, PAQR4, PAQR7, PAQR8, PARD3B, PARD6A, PARD6B,
PARD6G, PARG, PARK7, PARL, PARN, PARP1, PARP10, PARP11, PARP14, PARP16, PARP2, PARP3, PARP4, PARP6, PARP9, PARPBP, PARS2, PARVG, PASK, PATL1, PAX5, PAXBP1, PAXIP1, PAXX, PBDC1,
PBK, PBRM1, PBX2, PBX3, PBXIP1, PC, PCBD1, PCBD2, PCBP1, PCBP2, PCBP4, PCCA, PCCB, PCDH17, PCDHGC4, PCED1A, PCED1B, PCF11, PCGF1, PCGF2, PCGF3, PCGF5, PCGF6, PCID2, PCIF1,
PCK2, PCLAF, PCM1, PCMT1, PCMTD1, PCNA, PCNP, PCNT, PCNX1, PCNX3, PCSK4, PCSK7, PCTP, PCYOX1, PCYOX1L, PCYT1A, PCYT2, PDAP1, PDCD1, PDCD10, PDCD11, PDCD2, PDCD2L, PDCD5, PDCD6,
PDCD6IP, PDCD7, PDCL, PDCL3, PDE12, PDE3B, PDE6D, PDE7A, PDE8A, PDF, PDGFA, PDGFC, PDHA1, PDHB, PDHX, PDIA3, PDIA4, PDIA6, PDIK1L, PDK1, PDK3, PDLIM1, PDLIM5, PDLIM7, PDP1,
PDP2, PDPK1, PDPR, PDRG1, PDS5A, PDS5B, PDSS1, PDSS2, PDXDC1, PDXK, PDXP, PDZD11, PDZD7, PDZD8, PEA15, PEAK1, PEBP1, PECR, PEDS1, PEF1, PELI1, PELO, PELP1, PEPD, PER1,
PER2, PES1, PET100, PET117, PEX1, PEX10, PEX11A, PEX11B, PEX12, PEX13, PEX14, PEX16, PEX19, PEX2, PEX26, PEX3, PEX5, PEX6, PEX7, PFAS, PFDN1, PFDN2, PFDN5, PFDN6, PFKFB1,
PFKFB3, PFKFB4, PFKL, PFKM, PFKP, PFN1, PFN2, PFN4, PGAM1, PGAM5, PGAP1, PGAP3, PGAP6, PGBD1, PGBD5, PGD, PGGHG, PGGT1B, PGK1, PGLS, PGM1, PGM2, PGM2L1, PGM3, PGP,
PGPEP1, PGRMC1, PGRMC2, PGS1, PHACTR4, PHAF1, PHB1, PHB2, PHC1, PHC3, PHETA1, PHF1, PHF10, PHF11, PHF12, PHF13, PHF14, PHF19, PHF2, PHF20, PHF20L1, PHF21A, PHF21B, PHF23, PHF5A,
PHF6, PHF7, PHF8, PHGDH, PHIP, PHKA1, PHKA2, PHKB, PHKG2, PHLDA1, PHLDA3, PHLDB1, PHLDB3, PHLPP1, PHLPP2, PHOSPHO1, PHOSPHO2, PHPT1, PHRF1, PHTF1, PHTF2, PHYH, PHYKPL, PI4K2A, PI4K2B,
PI4KA, PI4KB, PIAS1, PIAS2, PIAS3, PIAS4, PIBF1, PICALM, PICK1, PIDD1, PIERCE1, PIERCE2, PIF1, PIGA, PIGB, PIGC, PIGF, PIGG, PIGH, PIGK, PIGL, PIGM, PIGN, PIGO, PIGP,
PIGQ, PIGS, PIGT, PIGU, PIGV, PIGW, PIGX, PIGY, PIH1D1, PIH1D2, PIK3AP1, PIK3C2A, PIK3C2B, PIK3C3, PIK3CA, PIK3CB, PIK3CD, PIK3CG, PIK3IP1, PIK3R1, PIK3R2, PIK3R3, PIK3R4, PIK3R5, PIK3R6,
PIKFYVE, PIM1, PIM2, PIM3, PIMREG, PIN1, PIN4, PINK1, PINLYP, PINX1, PIP4K2A, PIP4K2B, PIP4K2C, PIP4P1, PIP4P2, PIP5K1A, PIP5K1B, PIP5K1C, PISD, PITHD1, PITPNA, PITPNB, PITPNC1, PITPNM1, PITRM1,
PITX3, PJA1, PJA2, PKD1, PKD1L3, PKIG, PKMYT1, PKN1, PKN2, PKN3, PKNOX1, PKP2, PLA2G12A, PLA2G15, PLA2G4A, PLA2G6, PLAA, PLAAT3, PLAG1, PLAGL2, PLBD2, PLCB2, PLCD3, PLCG1, PLCG2,
PLCL1, PLCL2, PLD3, PLD4, PLEC, PLEK, PLEK2, PLEKHA1, PLEKHA2, PLEKHA3, PLEKHA4, PLEKHA8, PLEKHB2, PLEKHF1, PLEKHF2, PLEKHG2, PLEKHG3, PLEKHH2, PLEKHH3, PLEKHJ1, PLEKHM1, PLEKHM2, PLEKHM3, PLEKHO1, PLEKHO2,
PLGRKT, PLIN2, PLIN3, PLK1, PLK2, PLK3, PLK4, PLLP, PLOD1, PLOD3, PLP2, PLPBP, PLPP1, PLPP2, PLPP5, PLPP6, PLRG1, PLSCR1, PLSCR3, PLTP, PLXNA1, PLXNA3, PLXNB2, PLXNC1, PMAIP1,
PMEL, PMEPA1, PMF1, PML, PMM1, PMM2, PMPCA, PMPCB, PMS1, PMS2, PMVK, PNISR, PNKD, PNKP, PNMA8B, PNN, PNO1, PNP, PNPLA2, PNPLA3, PNPLA6, PNPLA7, PNPLA8, PNPO, PNPT1,
PNRC1, PNRC2, POC1A, POC1B, POC5, POFUT1, POFUT2, POFUT4, POGK, POGLUT1, POGLUT2, POGZ, POLA1, POLA2, POLB, POLD1, POLD2, POLD3, POLD4, POLDIP2, POLDIP3, POLE, POLE2, POLE3, POLE4,
POLG, POLG2, POLH, POLI, POLK, POLL, POLM, POLN, POLQ, POLR1A, POLR1B, POLR1C, POLR1D, POLR1E, POLR1F, POLR1G, POLR1H, POLR1HASP, POLR2A, POLR2B, POLR2C, POLR2D, POLR2E, POLR2F, POLR2G,
POLR2H, POLR2I, POLR2J, POLR2K, POLR2L, POLR2M, POLR3A, POLR3B, POLR3C, POLR3D, POLR3F, POLR3G, POLR3GL, POLR3H, POLRMT, POM121, POMC, POMGNT1, POMK, POMP, POMT1, POMT2, PON2, PON3, POP1,
POP4, POP7, POR, PORCN, POT1, POU2AF1, POU2AF2, POU2F1, POU2F2, POU4F1, PPA1, PPA2, PPAN, PPARA, PPARD, PPARGC1B, PPAT, PPCDC, PPCS, PPDPF, PPFIA1, PPFIA3, PPFIA4, PPFIBP1, PPFIBP2,
PPHLN1, PPIA, PPIB, PPID, PPIE, PPIF, PPIG, PPIH, PPIL1, PPIL2, PPIL3, PPIL4, PPIL6, PPIP5K2, PPM1A, PPM1B, PPM1D, PPM1E, PPM1F, PPM1G, PPM1H, PPM1J, PPM1K, PPM1L, PPM1M,
PPME1, PPOX, PPP1CA, PPP1CB, PPP1CC, PPP1R10, PPP1R11, PPP1R12A, PPP1R12B, PPP1R12C, PPP1R13B, PPP1R13L, PPP1R14A, PPP1R14B, PPP1R15A, PPP1R15B, PPP1R16A, PPP1R16B, PPP1R2, PPP1R21, PPP1R27, PPP1R35, PPP1R37, PPP1R3E, PPP1R3F,
PPP1R7, PPP1R8, PPP1R9B, PPP2CA, PPP2CB, PPP2R1A, PPP2R1B, PPP2R2A, PPP2R2D, PPP2R3A, PPP2R3C, PPP2R5A, PPP2R5B, PPP2R5C, PPP2R5D, PPP2R5E, PPP3CA, PPP3CB, PPP3CC, PPP3R1, PPP4C, PPP4R1, PPP4R2, PPP4R3A, PPP4R3B,
PPP5C, PPP6C, PPP6R1, PPP6R2, PPP6R3, PPRC1, PPT1, PPTC7, PPWD1, PQBP1, PRADC1, PRAF2, PRAG1, PRAMEF8, PRC1, PRCC, PRCP, PRDM11, PRDM2, PRDM4, PRDM9, PRDX1, PRDX2, PRDX3, PRDX4,
PRDX5, PRDX6, PREB, PRELID1, PRELID2, PRELID3A, PRELID3B, PREP, PREPL, PREX1, PRICKLE3, PRIM1, PRIM2, PRIMPOL, PRKAA1, PRKAA2, PRKAB1, PRKAB2, PRKACA, PRKACB, PRKAG1, PRKAG2, PRKAR1A, PRKAR2A, PRKAR2B,
PRKCA, PRKCB, PRKCD, PRKCE, PRKCG, PRKCH, PRKCI, PRKCSH, PRKCZ, PRKD2, PRKDC, PRKN, PRKRA, PRKRIP1, PRKX, PRMT1, PRMT2, PRMT2IP, PRMT3, PRMT5, PRMT6, PRMT7, PRMT9, PRNP, PRODH,
PRORP, PROS1, PROSER1, PROX1, PROX2, PRP4K, PRPF18, PRPF19, PRPF3, PRPF31, PRPF38A, PRPF38B, PRPF39, PRPF4, PRPF40A, PRPF40B, PRPF8, PRPS1, PRPS2, PRPSAP1, PRPSAP2, PRR11, PRR12, PRR13, PRR14,
PRR14L, PRR3, PRR5, PRRC1, PRRC2A, PRRC2C, PRRG2, PRRG4, PRRX1, PRSS41, PRUNE1, PRXL2A, PRXL2B, PRXL2C, PSAP, PSAT1, PSD, PSD4, PSEN1, PSEN2, PSENEN, PSIP1, PSKH1, PSMA1, PSMA2,
PSMA3, PSMA4, PSMA5, PSMA6, PSMA7, PSMB1, PSMB10, PSMB2, PSMB3, PSMB4, PSMB5, PSMB6, PSMB7, PSMB8, PSMB9, PSMC2, PSMC3, PSMC3IP, PSMC4, PSMC5, PSMC6, PSMD1, PSMD10, PSMD11, PSMD12,
PSMD13, PSMD14, PSMD2, PSMD3, PSMD4, PSMD5, PSMD6, PSMD7, PSMD8, PSMD9, PSME1, PSME2, PSME3, PSME3IP1, PSME4, PSMF1, PSMG1, PSMG2, PSMG3, PSMG4, PSPC1, PSPH, PSRC1, PSTPIP1, PSTPIP2,
PTAFR, PTAR1, PTBP1, PTBP2, PTBP3, PTCD1, PTCD2, PTCD3, PTCH1, PTDSS1, PTDSS2, PTEN, PTER, PTGER4, PTGES2, PTGES3, PTGES3L, PTGIR, PTGR1, PTGR2, PTGR3, PTH2, PTK2, PTK2B, PTMA,
PTMS, PTOV1, PTP4A1, PTP4A2, PTP4A3, PTPA, PTPMT1, PTPN1, PTPN11, PTPN12, PTPN14, PTPN2, PTPN21, PTPN22, PTPN23, PTPN3, PTPN4, PTPN6, PTPN7, PTPN9, PTPRA, PTPRC, PTPRCAP, PTPRD, PTPRJ,
PTPRN2, PTPRS, PTPRVP, PTRH1, PTRH2, PTRHD1, PTS, PTTG1, PTTG1IP, PUF60, PUM1, PUM2, PUM3, PURA, PURG, PUS1, PUS10, PUS3, PUS7, PUS7L, PVALB, PVR, PWP1, PWP2, PWWP2A,
PXK, PXMP2, PXMP4, PXN, PXYLP1, PYCR1, PYCR2, PYCR3, PYGB, PYGO2, PYM1, PYROXD1, PYURF, QARS, QDPR, QKI, QPCTL, QRICH1, QRSL1, QSER1, QSOX1, QSOX2, QTRT1, QTRT2, R3HCC1,
R3HCC1L, R3HDM1, R3HDM4, RAB10, RAB11A, RAB11B, RAB11FIP1, RAB11FIP2, RAB11FIP3, RAB12, RAB13, RAB14, RAB18, RAB19, RAB1A, RAB1B, RAB20, RAB21, RAB22A, RAB23, RAB24, RAB27A, RAB28, RAB2A, RAB2B,
RAB30, RAB31, RAB33B, RAB35, RAB36, RAB39A, RAB3D, RAB3GAP1, RAB3GAP2, RAB40C, RAB43, RAB4B, RAB5A, RAB5B, RAB5C, RAB5IF, RAB6A, RAB8A, RAB8B, RAB9A, RABAC1, RABEP1, RABEP2, RABEPK, RABGAP1,
RABGAP1L, RABGEF1, RABGGTA, RABIF, RABL2A, RABL3, RABL6, RAC1, RAC2, RAC3, RACGAP1, RACK1, RAD1, RAD17, RAD18, RAD21, RAD23A, RAD23B, RAD50, RAD51, RAD51AP1, RAD51B, RAD51C, RAD51D, RAD52,
RAD54B, RAD54L, RAD54L2, RAD9A, RAD9B, RAE1, RAF1, RAI1, RAI14, RALA, RALB, RALBP1, RALGAPA1, RALGAPA2, RALGAPB, RALGDS, RALGPS1, RALGPS2, RALY, RAMAC, RAN, RANBP1, RANBP10, RANBP2, RANBP3,
RANBP6, RANBP9, RANGAP1, RANGRF, RAP1B, RAP1GDS1, RAP2A, RAP2C, RAPGEF1, RAPGEF3, RAPGEF6, RAPGEFL1, RAPH1, RARA, RARS1, RARS2, RASA1, RASA2, RASA3, RASA4, RASAL1, RASAL2, RASAL3, RASD1, RASGEF1B,
RASGRF2, RASGRP2, RASGRP3, RASL10A, RASL11B, RASL12, RASSF2, RASSF3, RASSF6, RASSF7, RAVER1, RB1, RB1CC1, RBAK, RBBP4, RBBP5, RBBP6, RBBP7, RBCK1, RBFA, RBFOX2, RBIS, RBKS, RBL1, RBL2,
RBM10, RBM12, RBM12B, RBM14, RBM15, RBM15B, RBM17, RBM18, RBM19, RBM22, RBM25, RBM26, RBM27, RBM28, RBM3, RBM33, RBM34, RBM38, RBM39, RBM4, RBM41, RBM42, RBM43, RBM45, RBM47,
RBM48, RBM4B, RBM5, RBM6, RBM7, RBM8A, RBMX, RBMX2, RBMXL1, RBPMS, RBSN, RBX1, RC3H1, RC3H2, RCAN1, RCAN3, RCBTB1, RCBTB2, RCC1, RCC1L, RCC2, RCCD1, RCE1, RCHY1, RCL1,
RCN1, RCN2, RCOR1, RCOR2, RCOR3, RCSD1, RDH10, RDH11, RDH12, RDH13, RDH14, RDM1, RDX, RECK, RECQL, RECQL4, RECQL5, REEP2, REEP3, REEP4, REEP5, REEP6, REL, RELA, RELB,
RELCH, RELL1, RELL2, RELT, RENBP, REPIN1, REPS1, REPS2, RER1, RERE, REST, RETREG1, RETREG2, RETREG3, RETSAT, REV1, REV3L, REX1BD, REXO1, REXO2, REXO4, RFC1, RFC2, RFC4, RFC5,
RFESD, RFFL, RFK, RFLNB, RFNG, RFT1, RFTN1, RFWD3, RFX1, RFX2, RFX3, RFX5, RFX7, RFXANK, RFXAP, RGCC, RGL2, RGMB, RGP1, RGS10, RGS11, RGS12, RGS14, RGS2, RGS9BP,
RHBDD1, RHBDD2, RHBDD3, RHBDF1, RHBDL3, RHEB, RHEBL1, RHNO1, RHOA, RHOB, RHOBTB2, RHOBTB3, RHOC, RHOD, RHOF, RHOG, RHOH, RHOQ, RHOT1, RHOT2, RHOV, RHPN2, RIBC1, RIC1, RIC8A,
RIC8B, RICTOR, RIDA, RIF1, RIGI, RILPL1, RILPL2, RIMBP3, RIMKLA, RIMOC1, RIN3, RING1, RINL, RINT1, RIOK1, RIOK2, RIOK3, RIOX1, RIOX2, RIPK1, RIPOR1, RIPOR2, RIPPLY3, RIT1, RITA1,
RLBP1, RLIM, RMC1, RMDN1, RMDN2, RMDN3, RMI1, RMI2, RMND1, RMND5A, RMND5B, RMP64, RNASE6, RNASEH1, RNASEH2A, RNASEH2B, RNASEH2C, RNASEK, RNASEL, RND1, RND2, RNF10, RNF103, RNF11, RNF111,
RNF114, RNF115, RNF121, RNF122, RNF123, RNF126, RNF13, RNF135, RNF138, RNF139, RNF14, RNF141, RNF145, RNF146, RNF149, RNF150, RNF151, RNF157, RNF166, RNF167, RNF168, RNF169, RNF170, RNF181, RNF183,
RNF185, RNF187, RNF19A, RNF19B, RNF2, RNF20, RNF208, RNF214, RNF215, RNF216, RNF24, RNF25, RNF26, RNF31, RNF34, RNF38, RNF4, RNF40, RNF41, RNF44, RNF5, RNF6, RNF7, RNF8, RNFT1,
RNFT2, RNGTT, RNH1, RNLS, RNMT, RNPC3, RNPEP, RNPEPL1, RNPS1, RNU11, RNU12, RO60, ROCK1, ROCK2, ROGDI, ROM1, ROMO1, ROPN1L, RP2, RP9, RPA1, RPA2, RPA3, RPAIN, RPAP1,
RPAP2, RPAP3, RPE, RPF1, RPF2, RPGR, RPGRIP1L, RPH3A, RPIA, RPL10, RPL10A, RPL11, RPL13, RPL13A, RPL14, RPL15, RPL17, RPL18, RPL18A, RPL19, RPL21, RPL22, RPL22L1, RPL23, RPL23A,
RPL24, RPL27, RPL27A, RPL29, RPL30, RPL31, RPL32, RPL34, RPL35, RPL35A, RPL36, RPL36A, RPL36AL, RPL37, RPL38, RPL39, RPL4, RPL41, RPL5, RPL6, RPL7, RPL7A, RPL7L1, RPL8, RPL9,
RPLP0, RPLP1, RPLP2, RPN1, RPN2, RPP14, RPP21, RPP25L, RPP38, RPP40, RPPH1, RPRD1A, RPRD1B, RPRD2, RPS10, RPS11, RPS12, RPS13, RPS14, RPS15, RPS15A, RPS16, RPS17, RPS18, RPS19,
RPS19BP1, RPS2, RPS20, RPS21, RPS23, RPS24, RPS25, RPS26, RPS27, RPS27A, RPS27L, RPS28, RPS3, RPS3A, RPS4X, RPS5, RPS6, RPS6KA2, RPS6KA3, RPS6KA4, RPS6KA5, RPS6KB1, RPS6KB2, RPS6KC1, RPS7,
RPS8, RPS9, RPSA, RPTOR, RPUSD1, RPUSD2, RPUSD3, RPUSD4, RRAD, RRAGA, RRAGC, RRAGD, RRAS, RRBP1, RREB1, RRM1, RRM2, RRM2B, RRN3, RRP1, RRP12, RRP15, RRP1B, RRP36, RRP7A,
RRP8, RRP9, RRS1, RSAD1, RSBN1, RSBN1L, RSF1, RSL1D1, RSL24D1, RSPH3, RSPH9, RSPRY1, RSRC1, RSRC2, RSU1, RTBDN, RTCA, RTCB, RTF1, RTF2, RTKN2, RTN2, RTN3, RTN4, RTN4IP1,
RTRAF, RTTN, RUBCN, RUBCNL, RUFY1, RUFY2, RUMY1, RUNDC1, RUNDC3A, RUNX1, RUNX2, RUNX3, RUSF1, RUVBL1, RUVBL2, RWDD1, RWDD2A, RWDD2B, RWDD3, RWDD4, RXRB, RYBP, RYK, RYR1, S100A1,
S100A10, S100A11, S100A13, S100A14, S100PBP, S1PR1, S1PR2, S1PR3, SAAL1, SAC3D1, SACK1D, SACK1E, SACK1G, SACM1L, SAE1, SAFB, SAFB2, SALL3, SAMD1, SAMD4B, SAMD8, SAMD9L, SAMHD1, SAMM50, SAMSN1,
SAMTOR, SANBR, SAP130, SAP18, SAP30, SAP30BP, SAP30L, SAPCD1, SAPCD2, SAR1A, SAR1B, SARAF, SARM1, SARNP, SARS1, SARS2, SART1, SART3, SASH3, SASS6, SAT1, SATB2, SAV1, SAXO2, SAXO6,
SAYSD1, SBDS, SBF1, SBF2, SBK1, SBNO1, SBNO2, SC5D, SCAF1, SCAF11, SCAF4, SCAF8, SCAI, SCAMP2, SCAMP4, SCAND1, SCAP, SCAPER, SCARB1, SCARB2, SCARNA13, SCARNA17, SCARNA2, SCCPDH, SCD,
SCFD1, SCFD2, SCG2, SCLT1, SCLY, SCMH1, SCN2A, SCN5A, SCNM1, SCO1, SCO2, SCPEP1, SCRIB, SCRN2, SCRN3, SCRT1, SCRT2, SCYL1, SCYL2, SCYL3, SDAD1, SDC1, SDC4, SDCBP, SDCCAG8,
SDE2, SDF2, SDF2L1, SDHA, SDHAF1, SDHAF2, SDHAF3, SDHB, SDHC, SDHD, SDR39U1, SEC11A, SEC11C, SEC13, SEC14L1, SEC14L5, SEC16A, SEC16B, SEC22A, SEC22B, SEC22C, SEC23A, SEC23B, SEC23IP, SEC24A,
SEC24B, SEC24C, SEC24D, SEC31A, SEC61A1, SEC61A2, SEC61B, SEC61G, SEC62, SEC63, SECISBP2, SECISBP2L, SEH1L, SEL1L, SELENOF, SELENOH, SELENOI, SELENOK, SELENOO, SELENOS, SELENOT, SELENOW, SELPLG, SEM1, SEMA3F,
SEMA4C, SEMA4D, SEMA5A, SEMA6B, SEMA6C, SENP1, SENP2, SENP3, SENP5, SENP6, SENP7, SENP8, SEPHS1, SEPHS2, SEPSECS, SEPTIN1, SEPTIN10, SEPTIN11, SEPTIN2, SEPTIN5, SEPTIN6, SEPTIN8, SERAC1, SERBP1, SERF1A,
SERF2, SERGEF, SERHL, SERINC1, SERINC3, SERINC4, SERINC5, SERP1, SERPINB6, SERPINB8, SERPINB9, SERPINE2, SERPINI1, SERTAD1, SERTAD2, SERTAD3, SESN1, SESN2, SESN3, SETBP1, SETD1A, SETD1B, SETD2, SETD3, SETD4,
SETD5, SETD6, SETD7, SETDB1, SETDB2, SETX, SEZ6, SEZ6L2, SF1, SF3A1, SF3A2, SF3A3, SF3B1, SF3B2, SF3B3, SF3B4, SF3B5, SF3B6, SFMBT1, SFPQ, SFR1, SFSWAP, SFT2D1, SFT2D2, SFT2D3,
SFXN1, SFXN2, SFXN3, SFXN4, SFXN5, SGCB, SGCD, SGF29, SGK3, SGO1, SGPL1, SGPP1, SGSH, SGSM2, SGSM3, SGTA, SGTB, SH2B1, SH2B2, SH2B3, SH2D2A, SH2D3C, SH3BGRL, SH3BGRL3, SH3BP1,
SH3BP2, SH3BP5, SH3BP5L, SH3GL1, SH3GLB1, SH3GLB2, SH3KBP1, SH3PXD2A, SH3PXD2B, SH3RF1, SH3TC1, SH3YL1, SHARPIN, SHB, SHC1, SHC4, SHCBP1, SHF, SHFL, SHISA5, SHISA8, SHISAL2B, SHKBP1, SHLD1, SHLD2,
SHMT1, SHMT2, SHOC2, SHOX2, SHPK, SHPRH, SHQ1, SHTN1, SIAE, SIAH1, SIAH3, SIDT2, SIGLEC10, SIGMAR1, SIK1, SIK2, SIK3, SIKE1, SIL1, SIMC1, SIN3B, SINHCAF, SIPA1, SIPA1L1, SIRAL1,
SIRAL2, SIRPA, SIRT1, SIRT2, SIRT3, SIRT4, SIRT6, SIRT7, SIVA1, SIX1, SIX4, SIX5, SKA1, SKA2, SKA3, SKAP2, SKI, SKIC2, SKIC3, SKIC8, SKIDA1, SKIL, SKP1, SKP2, SLAIN1,
SLAIN2, SLAMF6, SLBP, SLC10A3, SLC10A7, SLC11A1, SLC11A2, SLC12A2, SLC12A4, SLC12A6, SLC12A9, SLC15A3, SLC15A4, SLC16A1, SLC16A10, SLC16A13, SLC16A2, SLC16A3, SLC16A6, SLC17A5, SLC17A7, SLC17A9, SLC18A1, SLC19A1, SLC19A2,
SLC19A3, SLC1A3, SLC1A4, SLC1A5, SLC20A1, SLC20A2, SLC22A15, SLC22A23, SLC22A5, SLC23A2, SLC25A1, SLC25A10, SLC25A11, SLC25A12, SLC25A14, SLC25A15, SLC25A16, SLC25A17, SLC25A19, SLC25A20, SLC25A22, SLC25A23, SLC25A26, SLC25A27, SLC25A28,
SLC25A29, SLC25A3, SLC25A30, SLC25A32, SLC25A33, SLC25A34, SLC25A35, SLC25A36, SLC25A37, SLC25A38, SLC25A39, SLC25A4, SLC25A40, SLC25A42, SLC25A43, SLC25A44, SLC25A45, SLC25A46, SLC25A5, SLC25A51, SLC25A53, SLC26A11, SLC26A2, SLC26A6, SLC27A1

Set: SIN3A_CH12.LX_mm9_1
